Organism: Mus musculus
Source: Gene Ontology annotations
Aspect: biological process
Evidence codes: IBA biological aspect of ancestor; IDA direct assay; IEA electronic annotation; IMP mutant phenotype; ISO sequence orthology

Genes annotated directly (16):
- Selenot (selenoprotein T): acts upstream of or within, IMP PMID:23913443
- Raf1 (Raf1 proto-oncogene, serine/threonine kinase): acts upstream of or within, IMP PMID:21817126
- Fshb (follicle stimulating hormone beta): involved in, IDA PMID:37914684
- Cpe (carboxypeptidase E): involved in, ISO
- Rab11fip5 (RAB11 family interacting protein 5 (class I)): involved in, IMP PMID:19335615
- Syt13 (synaptotagmin XIII): involved in, ISO
- Ccdc186 (coiled-coil domain containing 186): acts upstream of or within, IMP PMID:27293546
- Ptprn (protein tyrosine phosphatase receptor type N): involved in, IMP PMID:12031972; IMP PMID:21732083; IBA; IEA
- Rab11fip2 (RAB11 family interacting protein 2 (class I)): involved in, IMP PMID:19335615
- Prkaca (protein kinase, cAMP dependent, catalytic, alpha): involved in, IMP PMID:37914684
- Rbm4 (RNA binding motif protein 4): acts upstream of or within, IMP PMID:23129807
- Cga (glycoprotein hormones, alpha subunit): involved in, IDA PMID:37914684
- Rab11b (RAB11B, member RAS oncogene family): involved in, IMP PMID:19335615
- Fshr (follicle stimulating hormone receptor): involved in, IMP PMID:37914684
- Ptprn2 (protein tyrosine phosphatase receptor type N polypeptide 2): involved in, IMP PMID:21732083; IBA; IEA
- Syt4 (synaptotagmin IV): involved in, ISO; IEA

GO term: insulin secretion involved in cellular response to glucose stimulus
The regulated release of proinsulin from secretory granules (B granules) in the B cells of the pancreas; accompanied by cleavage of proinsulin to form mature insulin, in response to a glucose stimulus.
Identifier: GO:0035773
Synonyms: insulin secretion involved in cellular response to glucose
Parent terms: is a insulin secretion; is a establishment of localization in cell; part of cellular response to glucose stimulus
